Organism: Homo sapiens
Source: Enrichr library DisGeNET
Set type: genes associated with a disease
Resource: https://www.disgenet.org

Genes (14):
- CCDC26 (CCDC26 long non-coding RNA)
- CDKN2A (cyclin dependent kinase inhibitor 2A)
- DOCK1 (dedicator of cytokinesis 1)
- EGFR (epidermal growth factor receptor)
- ERG (ETS transcription factor ERG)
- IDH1 (isocitrate dehydrogenase (NADP(+)) 1)
- IDH2 (isocitrate dehydrogenase (NADP(+)) 2)
- MYCN (MYCN proto-oncogene, bHLH transcription factor)
- PHLDB1 (pleckstrin homology like domain family B member 1)
- PIK3CA (phosphatidylinositol-4,5-bisphosphate 3-kinase catalytic subunit alpha)
- PTEN (phosphatase and tensin homolog)
- RTEL1 (regulator of telomere elongation helicase 1)
- SHH (sonic hedgehog signaling molecule)
- TERT (telomerase reverse transcriptase)

Set: Chromosome 10, monosomy 10q
